GO Molecular Function Annotations 2025
Organism: Homo sapiens
Source: Harmonizome
curated annotations of genes with molecular functions

hedgehog receptor activity: B9D1, PTCH1, PTCH2
  Combining with a member of the hedgehog protein family and transmitting the signal across the membrane to initiate a change in cell activity. (Gene Ontology, GO_0008158)
glutamate 5-kinase activity: ALDH18A1
  Catalysis of the reaction: L-glutamate + ATP = L-glutamyl 5-phosphate + ADP + H(+). (Gene Ontology, GO_0004349)
glucosamine-6-phosphate deaminase activity: GNPDA1, GNPDA2
  Catalysis of the reaction: D-glucosamine 6-phosphate + H(2)O = beta-D-fructose 6-phosphate + NH(4)(+). (Gene Ontology, GO_0004342)
glucagon receptor activity: GCGR, GLP1R, GLP2R
  Combining with glucagon and transmitting the signal across the membrane by activating an associated G-protein; promotes the exchange of GDP for GTP on the alpha subunit of a heterotrimeric G-protein complex. (Gene Ontology, GO_0004967)
creatine:sodium symporter activity: SLC6A8
  Catalysis of the transfer of a solute or solutes from one side of a membrane to the other according to the reaction: creatine(out) + Na+(out) = creatine(in) + Na+(in). (Gene Ontology, GO_0005309)
acid sphingomyelin phosphodiesterase activity: SMPD1
dTDP-glucose 4,6-dehydratase activity: TGDS
  Catalysis of the reaction: dTDP-glucose = dTDP-4-dehydro-6-deoxy-alpha-D-glucose + H(2)O. (Gene Ontology, GO_0008460)
histidine ammonia-lyase activity: HAL
  Catalysis of the reaction: L-histidine = urocanate + NH3. (Gene Ontology, GO_0004397)
ferredoxin-NADP+ reductase activity: FDXR
fructose-bisphosphate aldolase activity: ALDOB, ALDOC, LOC112694756
  Catalysis of the reaction: D-fructose 1,6-bisphosphate = glycerone phosphate + D-glyceraldehyde-3-phosphate. (Gene Ontology, GO_0004332)
CD40 receptor binding: CD40LG, TANK
  Interacting selectively and non-covalently with CD40, a receptor found on the surface of all B-lymphocytes. (Gene Ontology, GO_0005174)
thyrotropin-releasing hormone receptor binding: GPHA2, GPHB5, PSMC5
  Interacting selectively and non-covalently with a receptor for thyrotropin-releasing hormone, a tripeptide hormone that is produced by the hypothalamus and stimulates the release of thyroid-stimulating hormone (TSH) and prolactin by the anterior pituitary. (Gene Ontology, GO_0031531)
aminocarboxymuconate-semialdehyde decarboxylase activity: ACMSD
  Catalysis of the reaction: 2-amino-3-carboxymuconate 6-semialdehyde + H(+) = 2-aminomuconate 6-semialdehyde + CO(2). (Gene Ontology, GO_0001760)
vasoactive intestinal polypeptide receptor activity: VIPR1, VIPR2
  Combining with vasoactive intestinal polypeptide to initiate a change in cell activity. (Gene Ontology, GO_0004999)
interleukin-27 receptor binding: EBI3, IL27
  Interacting selectively and non-covalently with the interleukin-27 receptor. (Gene Ontology, GO_0045523)
dGTP binding: SAMHD1
  Interacting selectively and non-covalently with dGTP, deoxyguanosine triphosphate. (Gene Ontology, GO_0032567)
linoleate 9S-lipoxygenase activity: ALOX12B
  Catalysis of the reaction: linoleate + O2 = (9S,10E,12Z)-9-hydroperoxy-10,12-octadecadienoate. (Gene Ontology, GO_1990136)
tRNA (cytidine(32)/guanosine(34)-2'-O)-methyltransferase activity: FTSJ1
RISC complex binding: CSDE1, DHX9, SND1, XPO5
testosterone 6-beta-hydroxylase activity: CYP3A4, CYP3A43, CYP3A5, CYP3A7-CYP3A51P
  Catalysis of the reaction: testosterone + donor-H2 + O2 = 6-beta-hydroxytestosterone + H2O. (Gene Ontology, GO_0050649)
tRNA (cytidine-3-)-methyltransferase activity: METTL2A, METTL2B, METTL6, METTL8
leukotriene-B4 20-monooxygenase activity: CYP4A11, CYP4F12, CYP4F2, CYP4F3
  Catalysis of the reaction: (6Z,8E,10E,14Z)-(5S,12R)-5,12-dihydroxyicosa-6,8,10,14-tetraenoate + NADPH + H+ + O2 = (6Z,8E,10E,14Z)-(5S,12R)-5,12,20-trihydroxyicosa-6,8,10,14-tetraenoate + NADP+ + H2O. (Gene Ontology, GO_0050051)
9,10 (9', 10')-carotenoid-cleaving dioxygenase activity: BCO2
tRNA (guanine(26)-N2)-dimethyltransferase activity: TRMU
indoleamine 2,3-dioxygenase activity: IDO1, IDO2
  Catalysis of the reaction: tryptophan + O2 = N-formylkynurenine. The product of the reaction depends on the substrate; D-tryptophan produces N-formyl-D-kynurenine, and L-tryptophan produces N-formyl-L-kynurenine. (Gene Ontology, GO_0033754)
2'-5'-oligoadenylate synthetase activity: OAS1, OAS2, OAS3, OASL
  Catalysis of the reaction: ATP = pppA(2'p5'A)n oligomers. This reaction requires the binding of double-stranded RNA. (Gene Ontology, GO_0001730)
methionyl-tRNA formyltransferase activity: MTFMT
  Catalysis of the reaction: 10-formyltetrahydrofolate + L-methionyl-tRNA + H2O = tetrahydrofolate + N-formylmethionyl-tRNA. (Gene Ontology, GO_0004479)
morphine receptor activity: OPRM1
  Combining with morphine (17-methyl-7,8-didehydro-4,5alpha-epoxymorphinan-3,6alpha-diol), and transmitting the signal across the membrane by activating an associated G-protein. (Gene Ontology, GO_0038047)
calcitonin gene-related peptide receptor activity: CALCR, CALCRL, RAMP1
  Combining with a calcitonin gene-related polypeptide (CGRP) to initiate a change in cell activity. (Gene Ontology, GO_0001635)
chemoattractant activity involved in axon guidance: GDNF
